Hnf4a (hepatocyte nuclear factor 4, alpha) (part 3 of 3)
Rattus norvegicus, TFLink, small- and large-scale evidence

Targets, continued:
Ccdc137 Rbbp7 Brcc3 Sco1 Zfc3h1 Dusp28 Cisd2 Prpf40a Fam53b Tmem163 Hormad1 Tbl1x Oat Eif4e Rrp8 Wnk4 Nxn Syngr4 Rmnd5a Lrrc9 Rps26l1 Fbxo3 Prdx5 Nfe2l1 Rpl36
Hdac10 Eps8l2 Aif1l Hmox1 Man2a1 Mib1 Ttf2 Man2a2 Mpv17 Slc38a2 Hap1 Eif2b4 Map4 Ankrd26 Socs2 Cklf Zswim3 Nsa2 Cenpn Pcf11 Smchd1 Top1mt Dzank1 Lmnb2 Nap1l4
Rcn1 Atp2a2 Plpbp Hspa5 Adap2 Cfhr4 Sart1 Paf1 Pdcd6 Slc25a51 Smim19 Sf3b5 Zswim8 Dnm3 Rps6kb2 Mcm6 Ifngr2 Smlr1 Cyp4f17 Asic3 Kbtbd4 Cfl2 Aifm3 Cct2 G6pc3
Zfp703 Gnl3 Usp27x Isca1 Csnk1a1 Upf3a Ccdc22 Pabpn1 Osbp Trmu Eif2d Ocln Mppe1 Pmvk Vps52 Dcps Cct4 Irx1 Cfap36 Cenpc Fndc1 Ece1 Aldoa Npm3 Ik
C4bpa Zbtb7a Slc25a47 Rrm2 Klf6 Lrrc1 Pacrgl Thra C2cd3 Mrpl52 Cdk5rap1 Mpg Ropn1l Prpf31 Ca3 Hemk2 Cyp4a1 Ndufb11 Nagk Lsm8 Thap12 Swsap1 Gne Utp11 Adprh
Cyp2d3 Gfra2 Prdm14 Plppr1 Cenph Camk2d F5 Slc25a30 Fus Kif12 Cul9 Eri2 Or52k1 Dhx16 Arhgef40 Vnn3 Clec2g Usp48 Cwf19l1 Hars2 Cenpa Atxn2l Atp5mc3 Mnat1 Tmem132a
Mylip Fhod3 Scamp3 Chd6 Tsc22d3 Sec11a Opa3 Retsat Sod3 Tmem135 Proz Pou3f4 Dpm3 Tmem147 Ccdc88c Ptprn Sugp2 Mast4 Katnb1 Sec22a Znf431l4 Plp2 Ada Trmt10c Rae1
Polr2c Fem1b Tnrc6b Cnpy1 Ankrd10 Il20ra Nat10 Usp46 Iqgap2 Pik3c3 Qprt Mitf Kif1c Snx4 Rgn C7h12orf56 Tom1 Ppp1r14b Abcf2 Rpl15 Kdm1a Adprm Sf3b3 Maf Cwf19l2
Lig1 Layn Gga3 Wdr44 Lrrc8d Ganab Ciz1 Lap3 Arhgap24 Stard9 Bysl Crebzf Dcakd Ube2z Parp6 Eno1 Npc2 Thada Dhodh Ash1l Amd1 Gfpt1 Arhgap8 Ipo4 Sh2b2
Zfyve28 Cope Emc10 Ssr1 Iqsec2 Lonrf3 Zcchc7 Zfhx2 Shprh Bltp3b Tnfrsf1a Afap1 Siva1 Bloc1s2 Mnt Tnfrsf14 Rtf1 Slc30a3 Map4k3 Ssr2 Ptbp2 Pomgnt1 Slc9c1 Gorasp2 Cldnd1
Tpk1 Ren Naa30 Mllt1 Sack1e Ndufs8 Rfx8 Serpina3m Smad1 Nedd1 Nat2 Actr1b Ggnbp2 Acot8 Prnp Ppdpf Cep43 Lasp1 Uqcr10 Wdfy1 Antkmt Phpt1 Stambp Sapcd2 Hcn2
Tafazzin Zfp618 Pabpc1 Usp2 Homer3 Gfi1 Zbtb12 Tat Enkd1 B3galt1 Cxcr4 Ist1 Fxyd1 Rpl18a Fam72a Fastkd2 Gfm2 Akap17a Gfod2 Cxcl6 Jak2 Rab8b Rps10 Ube2d3 Smyd2
Supt16h Neu3 N4bp1 Csnk1d Adamts17 Sephs1 Idh3g Xpc Mageh1 Tlk2 Bag4 Akr1c12l1 Gaa Zfand2b Mbd4 Neurl4 Taldo1 Ift80 Slc17a5 Zfp36l1 Gpaa1 Tedc1 Echdc2 Parp16 Lnx2
Arhgap28 Hpn Endov Epc1 Cpn1 Lima1 Dph1 Slc25a5 Spatc1 Il18r1 Nfyb Pnpla3 Cgref1 Cotl1 Tlx3 Abcc10 Rrp36 Hdlbp Zfp692 Ostc Thop1 Adss1 Prkag2 Pde5a Foxo1
Znfx1 Mtmr12 Bcs1l Poli Oxct1 Ube2j1 Stard5 Lyplal1 Ptges3l1 Ccar2 Mindy3 Ackr2 Chct1 Syf2 Plaur Chchd4 Ncor2 Dcxr Abhd2 Rps28 Taco1 Xpnpep3 Spring1 Slc25a28 Foxo3
Txn1 Rnf38 Pet100 Fiz1 Fxr2 B3galt4 Rpap2 Abtb1 Mtmr11 Golga3 Zbtb11 Phospho2 Ints11 Trim41 Rack1 Thap2 Nono Nkpd1 Sec13 Eda Kdm1b C2cd4d Sulf2 Sem1 Phrf1
Med21 Zfp189 Spsb3 Svil Satb2 Sgta Ppan Pdap1 LOC100125386 Tpst2 Gar1 Ribc1 Hdhd2 H2bc3 Cfap97 Clasp2 Ddc Pxk Ccng2 Ccdc71l Kdsr Cxcl1 Ddx49 Kntc1 Plk2
LOC102555635 Mroh1 Anapc4 Tmem138 Arf1 Pter Dynlt3 Irf6 Pik3r3 Bltp1 Ces2g Vps50 C8h11orf52 Gprc5a Hint2 Nat1 Tgm2 2700097O09Rikl Cox6b1 Acmsd Stk16 Kpna5 Rgs12 Sorbs3 Nt5dc1
Ctdp1 Cux1 Txnrd1 Spg11 Sf3b6 Ubap2 St8sia1 Srrm3 Ciao1 Mdfic Mtch2 Rcor3 Mboat1 Pcp4l1 Ddx24 Pipox Baz2a Mfap2 Akap12 Enho Nudt18 Ciao2b Esam Wdr75 Pip5k1b
Aldh6a1 Gli1 Eef1g Stard10 Pdlim5 Adamts3 F11 Ermard Rell2 Acot13 Helb Zfp91 Rfk Nr1i2 Mideas Sstr1 Rrm1 Hnrnpa0 Ift22 Ninj1 Mettl27 Med13 C11h21orf91 Unc119 Smc1a
Ccnd1 Prss30 Mmd Ifnb1 Higd2a Slc9a2 Rbp1 Ndufb10 Cep55 Coq10b Myrf Abcc4 Mok Fam3a Ticam2 Galnt12 Tpt1 Impdh2 Tcerg1 C10h16orf90 Kat7 Smndc1 Dcaf15 Myef2 Thap3
Rnf40 Fgg Tbc1d15 Lrrc30 Arglu1 Cmbl Tm4sf4 Phaf1 Polg2 Pals1 Eif4g1 Coq8a Acsm5 Selenof Inpp5e Grb7 Zfp213 Bco2 Adipor1 Slc37a4 Abca15 Nudt6 Map4k5 Tspan12 Serinc1
Cdc42se1 Jcad Iscu Gli4 Rasd1 Apoe Msto1 Exoc3l4 Pnliprp2 Riok2 Ca12 Il33 Prrg4 Sgms2 Srms Gmnn Dlg1 Mkln1 Ubtd1 Tns3 Epc2 Exosc10 Mest Zfp707 Scnm1
Cdk10 Nfatc2 Naca Tex261 Mus81 Cds2 Tmem14a Dym Commd1 Manea Bcam Strn3 Zmpste24 Mpdu1 Dalrd3 Zc3h18 Cox4i1 Esrrg Cnih4 Mrpl32 Mthfs Hsd17b14 Pex39 Glb1l2 Cep78
Puf60 Cnpy4 Abhd1 Gsto1 Sbk1 Bscl2 Smim24 Prmt2 Kif26b Stard7 Pde4c Wdr55 Akr1a1 Dram2 Gga1 Commd3 Krt80 Bend7 Rig1 Bri3 Plcxd2 Fam216a Prkcsh Socs7 Tmem165
Tbpl1 Blmh Pcmt1 Ss18 Mief2 Prcc Fbxo32 Mettl23 Pdzk1 Rab11b Zcchc3 Bbs10 Xrcc1 Khdrbs1 Agfg2 Ncoa7 Scaf4 Wdhd1 Gss Lhx8 Chmp6 Cers5 Ric8a Oaz2 Myl12b
Slc22a13l1 Hnf4g Purg Hps3 Kdm4a Pigl Slc16a1 Klhl25 Sostdc1 App Rnd3 Tle3 Fkbp8 Ddt Rnf167 Tagln2 Psmd10 Tesk1 Atic Sh3bp1 Ncoa3 Mphosph8 Stam2 Irx5 Slu7
Tert Znhit6 Mbnl1 Edc4 Gab1 Cdo1 Hps4 Cyp2c23 Pgm2 Anapc15 Gzf1 Atosa Mrpl46 Cnot9 Tent2 Nfatc3 Sae1 Kiaa1107 Colgalt2 Eola1 Ube2e1 Mlec Pde4b Prmt5 Entpd6
Pwp2 Rab44 Arid3a Atxn2 Itpka Slc35f2 Dnai4 Celf6 Pum2 Vps26a Rbm4 Scaf11 Ift46 Castor1 Qdpr Wnt2 Exoc6b Espn Dnajc17 Top2a Vti1b Mettl22 Stx16 Rsph9 LOC100910057
Cert1 Arl1 Zfp865 Rexo2 Sac3d1 Zbtb35 Pomt1 Cwc25 Trim9 Cryz Cbll1 Ier5 Prcp Spopl Ccdc61 Ablim2 Cfap119 Rps12 Slc35f5 Arg2 Supt7l Rpl13 Eif2s3 Arhgef3 Lmcd1
Pdzrn3 Tspyl2 Stx5 Acacb Rgl3 Zswim5 Sdad1 Klhl20 Dcaf6 Wdr3 Flot1 Ankle2 Lmbrd1 Clcn4 Gphra Fgfrl1 Tp53 Polr3gl Pax8 Pdrg1 Ncaph Mydgf Brinp3 Ccdc97 Ccdc47
Hmox2 Cd101 Mrpl17 Anxa11 Bhmt2 Cox20 Jmjd4 Slc25a3 Kank2 Itpa Asrgl1 Zwint Sesn2 Mybl1 Trpm2 Usp5 Ogfod2 Wnk1 Dst Recql4 Arhgef10l Comtd1 Zfyve27 Rnf152 Dennd6b
Aftph Fto Tbc1d10a Ndufc1 Chst13 Ctdnep1 Gna11 Mn1 Taf11 Atf7 Paip1 Snrpb Rhebl1 Rad51d Mgll Dcaf12 Cib4 Tex264 Gmds Runx3 Polr2m Ube2q2 Spsb4 Pacs1 Col4a4
Blnk Rpl22l1 Kcnj1 Abr Serpina10 Gcc2 Atp6ap2 Ints9 Ube2j2 Zfp800 Chmp4c C4bpb Ccl9 Myo1b Samd15 Fam25a Cbfa2t2 Ankrd52 Preb Slc6a6 Cdpf1 Exosc1 Slc12a2 Aplp1 Spindoc
Mug5 Zfp54 Trmt5 Pprc1 Fmc1 Klf4 Ndrg2 Atp1b1 Samd4a Snx12 Fam120a Snu13 Xpo7 Hnrnpu Vapa Dzip1l Clns1a Alcam Lpcat3 Usp30 Misp Srpk1 Ncapg2 Ankrd54 Cops7b
Fam227b Eef2kmt Mapt Gid4 Slc26a1 Pabir1 Mki67 Sack1h Tspyl1 Adam10 Tbc1d23 Trpc4ap Smim15 Tpd52l2 Dtd1 Abhd8 Cd83 Tfcp2 Dleu7 Med23 Nr2c2ap Nthl1 Relt Srf Prmt1
Ect2 Igsf3 Pik3r4 Ackr3 Swap70 Emc3 Arv1 Ppp1r3c Ppfibp2 Micos10 Stat3 Tbc1d22a C20h21orf58 Garem2 Psmb8 Mospd3 Gins1 Nos1 Cmtr1 Hps6 Ehhadh Jph1 Rapgef6 Hmgn2-ps4 Ccndbp1
Snapc5 Fzd4 Cdca4 Tmem203 Ankef1 Ubqln2 Pde6d Gpr137b Fchsd2 Lef1 Pdlim7 Tent5c Pdf Minpp1 Kcnq1 Hmgb2 Ube2h Rpl9 Spata17 Twf2 RGD1561215 Gps1 Tsnax Rrs1 Bcl6
Cul4a Lsm1 Phf5a Cyp4a3 Pgrmc2 Btf3 Cep112 Aopep Dnah9 Zbtb38 Tmem52b Clcn7 Xkr9 Magt1 Vps37b Gba3 Rbpms2 C5h9orf152 Acot9 Cdc23 C5h1orf159 Slc27a5 Baz2b Tmem129 Rhpn1
Zbtb1 Adck2 Mrpl10 Exosc7 Mmp15 Ppie Gas1 U2af2 Snd1 Ube2o Coro6 Pced1a Trappc11 Akap5 Rgs16 Tjp2 Scamp2 Uevld Fgb Gsap Ap4s1 Stk17b Foxn3 Timp4 Ube2c
Utp23 Zrsr2 Ilf2 Ttc14 Slc17a9 Gapvd1 Gjb1 Dnlz Gcnt2 Ndufaf8 Uhmk1 Psmb2 Igfbp7 Rras Slc34a3 Nrbp2 Tcta Steap1 Znrd1as1 Slc15a4 Ank3 Itm2b Sypl1 Cyp2t1 Ddx46
Spg21 Dynlt1 Dhx29 Ftl1 Ipmk Rapgef3 Nup153 Cacng2 Ddx39b Zcchc4 Trim67 Napb Actr5 Rpia Srsf1 Plekha8 Cand1 Gch1 Mrpl3 Lif Zdhhc6 Bmper Golgb1 Eef1akmt3 Scnn1g
Zmynd15 Psmb9 Maml1 Pigb Rps24 Cd300e Pcyox1 Slc25a29 Heatr5a Cntrl Stra6l Myo10 Slc30a2 Klhl9 Rnf103 Rlf Gramd4 C19h16orf86 Lrrc28 Atxn7l3b Drc9 Timcc Slc26a8 Clpx Ehf
Idh3b Sec24a Hibch Mtnr1a Adsl Pcm1 Pak2 Ppargc1b Klf13 Ptpn14 Sult1e1 Ythdf2 Commd2 Afg3l1 Plpp5 Oaz1 Lin52 Polr3e Nod1 Iah1 Dpf3 Tlnrd1 Retreg3 Hif1a Rtkn2
Crebrf Nt5e Chn2 Tango2 Dhx8 Ube2a Il17rc Ttpa Akap8l Eva1a Ddx59 Prkaca Tssc4 Alg9 Sbf1 Dclk1 Cldn2 Sytl4 Arfgap3 Tmub1 Egln2 Tubb2a Mcee Cyp1a1 Golga2
Prob1 Parp11 Tars2 Traf3ip2 Flii Akap11 Tmem128 Ppip5k2 Dctn2 Sell Tbce Rpl10a Ammecr1l Rgs22 Plac8 Nsun6 Cd276 Sntg2 Esrra Spo11 Ppp1r16a Gigyf2 Papss2 Egfr Eif4h
Slc6a8 Cdc42ep4 Abhd5 Tal1 Rcbtb1 Tspyl4 Cyp51 Lgr4 Gpr146 Tspan6 Agtpbp1 Idi1 Cyp2u1 Odad4 Large2 Nsd1 Myom3 Gabarapl1 Gpr137c Camta2 Trap1 Tmem139 Fbxw5 Ago4 H1f5
Arhgap18 Lyc2 Fam149b1 Prdx1 Slc2a2 Map2k5 Elovl3 Zfp512 Nucleolin Smarca4 Pin1 Chmp4b Sidt1 Tbx2 Sphk2 Stat2 Nav1 Slc2a9 Mxi1 Slc9a7 Pnpla6 Arsk Bfar Slc27a2 Mycbp
Zfp36l2 Rcl1 Apoa2 Cep76 Pkd2l2 Cideb Rab5c Clasrp Xpnpep1 Dph3 Dapk3 Rab43 Id2 Sap18-ps1 Tmem126b Foxa2 Xrcc5 Plpp4 Tmem134 Rspry1 Insig2 Pitpna Smyd4 Tppp H3c15
Rnf32 Rundc3b Fgfr4 Eva1c Cul3 Kmt2e Tomm40l Atf4 Veph1 Heatr5b Dipk2a Ankrd45 Camk2g Serping1 Ran Ubac1 Spint2 Cggbp1 Tnrc6a Blvra Baiap2l1 Slc17a6 Rnaseh2b Lrrcc1 Proser3
Pgap2 Pard6b Zbtb48 Slco2a1 Mapkapk5 Pus1 Siae Ddx55 Prex1 Tns2 Abcg3l3 Rcsd1 Cpsf3 Cbx7 Foxred1 Cela1 Kin Mtres1 Or11m3 Fancc Nek9 Bloc1s4 Wdr73 Faf2 Herc1
Tle2 Lix1l Mfsd13b Manba Nme5 Armc2 Ttbk2 Hrob Xrn2 Slc30a9 Tas1r1 Sec16b Crebbp Zfp472 Selenos Stpg3 Tm2d1 Serinc5 Smo Msi2 Abcc2 Ccdc148 Rps7-ps20 Prxl2a Crtc1
Tada1 Tor1a Lrrfip1 Brwd3 Fmo5 Slc7a5 Spdl1 Serpinb6b Atp5pf Ufc1 Kitlg Ints6l Mutyh Bcar1 Kif11 Zmynd8 Tnfsf13 Fam13a Bub1 Camsap1 Pdik1l Cyp2a1 Cep41 Dusp3 Slirp
Samd12 Nob1 Hbp1 Mgat3 Slc25a43 Ggt7 C1d Aspdh Btg1 Nudcd1 Rbm38 Tmem140 Ap3d1 Col16a1 Stx8 Kcnj15 LOC100910554 Jund Calu Wdr12 Slc22a18 Ptpn4 Pacsin1 Nup160 Emg1
Cdk5r1 Ifi47 Tial1 Septin2 Rnf31 Slc41a3 Isca2 Ttyh2 Traf4 Nudt7 Ssr4 Ggcx Tmed2 Cox8a Tepsin Lrch3 Selenot Krtap24-1 Utp25 Nhsl3 Orai1 Ankrd63 Cyp4f4 Znrf1 Tiparp
Gorasp1 Zfp329 Dcaf13 Alg14 Rxrb Zbtb5 Ntn4 Snx33 Deptor Dtx3l Lzts3 Xxylt1 Rsu1 Polr3g Tmsb4x Mrap Cyba Slc7a2 Mcur1 P3h2 Mbp Hectd3 Pnrc2 Rbm8a Manbal
Mid1ip1 Gemin2 Smyd5 Mrpl24 Prkaa2 Crppa Gnpda2 Zbtb41 Uck1 Eif3j Zfp830 Rfxank Uts2b Lrr1 Ptpru Kctd18 Cep57l1 Enpp5 Coro2a Adamts1 Klf12 Adora2b Csrp1 Rnft2 Repin1
Txndc12 Txndc17 Akr1e2 Fam221a Il22ra1 Hdgfl2 Efcab10 Irak3 Tldc2 Sack1g Cpox Prxl2c Vat1 Glb1 Daglb Rbm18 Bambi Rasa2 Tardbp Noa1 Nectin2 Shld1 Srsf7 Mapk8ip3 Uqcc1
Gcat Nrg4 Ifih1 Kif18a Aldh16a1 Emc1 Dcaf11 Nrbf2 Naa80 Klf9 Hmces Dpm1 Arl4a Gstk1 Arrdc2 Edn3 Mvp Pus10 Nanp Golph3l Dpyd Pnp Npff Erlec1 Asb8
Rnaset2 Bub1b Atf6b Cd63 Cdnf Tmem141 Raly Uba7 Cyp4f39 Gpr155 Ndufaf5 Arhgap26 Decr1 Rnf144b C15h14orf119 Rbx1 Gadd45a Ttc3 Dapk1 Poldip2 Ptcd1 G6pc1 Cmip Oaf Med30
Ccser2 Lztfl1 Abhd16a Rap2a Upp1 Magohb Pm20d2 Tmem116 Colgalt1 Parp2 Rogdi Efs Gpx1 Lsm3 Phyh Scly Prkca Zfp711 Rnf14 Cyrib Parl Prdm4 Parg Mrpl47 Hoxd9
Rfc2 Acer3 Gba1 Smap2 Polr3h Mrm2 Slc34a1 F7 Acvr1b Ccdc174 Thap6 Bhmt Klhl42 Dpp4 Ncaph2 Hectd4 Hoxd11 Mr1 Crot Dph2 Irf2bpl Cops9 Vwa2 Intu Rab34
Gtf2f1 Prpf38a Cdh1 Patl1 Fmr1 Dvl3 Zmym6 Katnal2 Faxdc2 Strip2 Scamp5 Plcg1 Gfod1 Os9 Dclre1a C10h17orf100 Enoph1 Acot7 Tk2 Tinagl1 Kif24 Atxn7l1 Neurl1b Iqcc Rffl
Zfand1 Tgoln2 Smpd4 Mrpl2 Prdm11 Acbd5 Efl1 Rgs2 Dstn Ctbs Thnsl1 Arhgap12 Agtrap Wfdc21 Slc22a15 Stox1 Nr2c1 Gnpnat1 Prmt2ip Fbxo44 Lmf2 Vta1 Rab22a Tmem9b Rgs10
Mad2l2 Nqo1 Clasp1 Ptpn18 Lhx3 Rpl32 Kgd4 Ccpg1 Shox2 Toe1 Pttg1ip2 Tprg1l Rdh8 Rbm4b Klf16 Ogfod1 Pxmp2 Rad9a Mynn Sepsecs Zranb2 Dclk3 Drc4 Eml3 Rpe
Miox Tcf25 Als2 Zfp710 Zfr Dctpp1 Tgfbr2 Rab40c Tcf24 Bmp2 Lclat1 Rnf114 Dact1 Yeats4 Dmtf1 Ppp2r1a Eif5a LOC499715 Kcnk5 Foxa1 Slc22a6 Dars2 Slc5a8 Eif2ak1 Ccnl2
Atp2b1 Commd10 Pcnt Map10 Polr2a Ap4e1 Serpina1 Igbp1 Cdt1 Elapor1 Serpine1 Igsf11 Amacr Adck1 Mthfd1 Pdcd2l Ppp1r8 Neurog2 Maged1 Neo1 Slc6a13 Dnajc18 Crtc2 Plekhg5 Ptbp1
Rora Slc31a2 Tns1 Aqp11 Utrn Ap3s1 Fbxl5 Cltb Lect2 Tmed9 Lmnb1 Abhd11 Hyal2 Slc25a42 Ubfd1 Nipsnap1 Wdr45b Alg3 Dusp2 Pole3 Fam133b Zfp775 Haao Znhit1 Zfp696
Znhit3 Ubox5 Lhx2 Rrp7a Ctsa Fchsd1 Pih1d2 Purb Phlda1 Adh6a Zic5 Mcm9 Zw10 Tnfrsf4 Dnttip2 Pygl Men1 Ccnjl P2ry1 Idh2 Rprm Dgat2 Banf1 Atat1 Dtnb
Kifbp Cdk2ap2 Sufu Gins4 Nkapd1 Vps28 Atp6v0e1 Ca8 Slc1a1 Ermp1 Bad Tmt1b Tmx3 Ago1 Jazf1 Mrpl27 Slc27a1 Zfp637 Myo9a Wars2 Mfsd4b Slc25a39 Mpi Samhd1 Dap3
Xkr5 Ube2d2b Fam168b Cdca7 Eif2s2 Nabp1 Cdc42bpb Rusc2 Ndufa6 Vps33b Mipol1 Gtf2f2 Ephb3 Lrp11 Pdxdc1 Pum1 Gca Dysf Fabp2 Trim68 Ablim3 Chaf1b Ca5a RT1-Bb Cps1
Gnb2 Trnp1 Slc5a9 Metap1 Tle1 Ipo13 Upp2 Rubcn Sfpq Igf2r Klhdc7a Sptb Adgrv1 Fech Jhy Phf23 C8b Hoxc13 Sh3gl1 Tcf7l1 Gsdmd Acat1 Grk4 Cptp Fars2
Cox17 Smurf1 Ube4a Luc7l1 E2f6 Foxo4 Ublcp1 Bicc1 Kiaa1191 Mrfap1 Phf12 Phka1 Pgap1 Snx14 Ces1c Peli1 Tmem87b Dnmt3a Sec14l1 Sec16a Tuft1 Ccn1 Vdac1 Ppat Pld2
Ost4 Mindy2 Gc Rassf5 Map3k5 Golga7 Rbm11 Arf6 Peak1 Slc25a4 Ube4b Naxd Cfap97d1 Zmiz1 Ubn1 Cenpt Rnf19a Plbd1 Fam124a Pole4 Rpp25l Ybx1-ps3 Slc38a6 Ifi27 Hsh2d
Fam193b Man2b2 Mark2 Gpr39 Flvcr2 Ostm1 Sult1b1 Aldh5a1 Thap1 Efcab11 Cxcl9 Cep68 L3mbtl2 Tspan9 Lzts1 Cops8 Gpld1 Gtf2h4 Med26 Tmem260 Hsd17b6 Epm2aip1 Bbln Coprs Pcsk7
Idnk Gstm4 Snf8 Magea14 Zdhhc9 Tnip1 Pinlyp Cp Psmd6 Nap1l1 Ccdc71 Msmo1 Mknk1 Hal Togaram1 Pkia Rtraf Zfp414 Fahd2a Tom1l1 Trappc1 Dhps Rbak Scel Tmem200b
Rrp15 Pex3 Slx9 Gmpr Tra2b Ceacam20 Ankib1 Rnf41 Depdc5 Luc7l3 Ciapin1 Upf2 Myo18a Fbxl17 Togaram2 Abl1 Tmem9 Bcas2 Pitx2 Tube1 Lin37 Galk2 Lztr1 Nr4a3 Ipp
Gmfb Aqp1 Cept1 Eya3 Tril Rnf185 Polr1h Cnpy3 Tyw5 Mpzl2 Swi5 Smarcc1 Rab4a Tmem253 Zfp276 Pklr Spcs2 Mrpl38 Pmm2 Zbtb42 Ddx39a Cnot11 Adgrl1 Armc6 Hcfc1r1
Shank3 Gmcl1 Pphln1 Setmar Selenoo Tmem80 Epha3 Eef1akmt2 Mcm4 Glrx2 Zfp263 Fgfr1op2 C2h3orf80 Cables2 Fbxl4 Pgm1 Dnajb6 Ggn Maob Rfc5 Ces2 Nr2f6 Neil1 Ppp2r2d Pls3
Rbl2 Zfx Pkn1 Brox Odc1 Dlx4 Ap1g2 Inmt Dennd2d Npat Agxt2 Xbp1 Ofd1 Hsd11b2 Marchf5 Cldn10 Lekr1 Tp53bp2 Mapk1 Slc6a19 Tp53rka Pclaf Rhbdd2 Slbp Stk4
Vps72 Thyn1 Mzf1 Smarcad1 Ccdc62 Atp6v0a1 Pccb Errfi1 Dot1l Slc6a18 Arl16 Tekt4 Gna13 Amdhd2 Tomm20 Palmd Gja1 Phf3 Msh2 Exoc2 Srp19 Vps13a Mrpl40 Piezo1 Limk2
Psmd2 Gpr108 Pcbd1 Pawr Alkbh2 Aox1 Csnk1g2 Abcc6 Sec14l5 Dmxl2 Xylb Utp15 Smpd1 Golm1 Mtss1 Acads Ca2 Cdc45 Tmprss13 Rbm26 Ap5m1 Tmem123 Agpat2 Acbd4 Dnmt3b
Dnaaf4 Nhej1 Zfp318 Twnk Agrn Ptcd3 Gucd1 Saa4 Srsf9 Pcsk4 Clu Dpy19l3 Nsfl1c Fgfr3 Prkch Tcirg1 Dnajc13 C5h1orf210 Dimt1 Trim36 Gnat2 Glrx5 Cebpg Gna12 Kat6a
St6galnac6 Tkfc Nudt22 Ccne1 Hist3h2ba Trmt9b Ppia Dynlrb1 Klhl28 Gtf3a Pts Cdc42ep3 Gins3 Bag3 Ghdc Igsf5 Rabac1 Abcc5 Osbpl2 Ccne2 Cenpo Bard1 Mrps10 Zfp689 Thtpa
Ipo7 P4ha1 Slc25a17 Rhobtb2 Ahsa2 Sumo3 Prorp Cdk5 Coxfa4l3 B630019K06Rikl Wdr46 Alas1 Garin5a Tgif2 Rprd1b Dhrs4 Srp14 Sema4a Pi4k2a Acot4 Nfrkb Xrra1 Ndufa12 Nova1 C2cd4b
Dok4 Atl1 Wdr18 Aktip Aprt Gnb5 Snupn Bpgm Atp2c2 Ppp1r11 F10 Cited2 Glyatl1 Ptdss1 Yju2 Uimc1 Slc22a28 Pnldc1 Rpl17 Setd2 Slc25a32 Nup210 Abhd18 Atg4b Jmjd1c
Lpl Cpm Mcm5 Yap1 Atr Mea1 Pstpip2 Sec61a2 Krr1 Ccdc157 Hsd3b7 Zfp142 Gpm6a Rad17 Nfe2l2 Snap29 Nsmce2 Exoc3 Thoc6 Malt1 Hsd17b2 Wt1 Crb1 Ctdsp2 Fnta
Mapk14 Hacd2 Ptafr Lsm4 Gmppb Igf2bp2 Itga9 Tsc22d2 Med25 Oxsm Nol9 Alg10 Akr1c14 Klhl11 Tmem106b Rnls Irf8 Spta1 Pals2 Slc10a2 Nmt1 Araf Dusp7 Shcbp1l Il15ra
Eif3f Dusp9 Slc6a20a Rbm46 Simc1 Rpa2 Hpd Slc12a5 G3bp1 Cyp2s1 Sec61b Ing5 Mocs2 Frmd6 Nfu1 Enpp4 Slc4a4 Yipf1 Trim47 Arl15 Cyp8b1 Nsg2 Gpatch4 Slc67a2 RT1-CE10
Nfkbiz Efnb2 Rnf123 Cmpk1 Slc36a1 Mrpl43 Mgat1 Mettl9 Tgfbrap1 Tnrc18 Rbbp5 Ift70b Tpra1 Marchf3 Adpgk Usp8 Efna1 Smad3 Iqch Ppfia4 Rufy1 Trim32 Ak2 Phf8l Evc
Sfswap Smc6 Dusp12 Suox Mfsd14a Trmt112 Fam89b C2 Atp5po Cgrrf1 Mospd2 Pgap3 Ugp2 Zfp879 Cspg4 Ptpn1 Naglu Stxbp6 Cnksr1 Pou3f3 Myh9 Gpatch3 Mrpl19 Rpl23 Lysmd4
Glud1 Rnf26 Accs Lman1l Mybbp1a Rpp21 Grsf1 Anp32b Tmem175 Hip1r Notch2 Derl1 Taf6l Mau2 Cyth1 Hnrnpdl Slc4a1ap Pkdcc Hacd3 Prmt7 Dcbld2 Timm50 Srl Mdh1 Nelfa
Crls1 Ifi30 Myh7 Ppp2r1b Ddx50 Mov10 Fhip2b C2h4orf46 Ttc38 Slc17a2 Fam78b Uba5 Cdk18 Smpd2 Me1 Atp6v1c1 Dcaf8 Pold2 Otud4 C10h17orf78 Clec4f Gsta6 Eri3 Nptn Coq10a
Brat1 Abt1 Cntd1 Zfp771 Camsap2 Shpk LOC680222 C1h11orf86 Arfgef1 Ankmy1 Tbk1 Ybx2 Cyfip1 Endog Jmjd7 Paxx Dnajc28 Akr1d1 Dsn1 Syk Med10 Cstf2 Anxa6 Rpl6 Phlda2
Zbtb46 Irf3 Cs Rbpms Rdh10 Amer1 Acvr1c Smim8 Fkbp7 Cct8 Rin2 Dnajc1 Fam3c Nfkbib Cmas Dpm2 Tapbp Nup107 Mrps7 Svop Snrnp40 C2h5orf22 Dnaaf10 Gfm1 Uspl1
Timm9 Spp2 Hyou1 Parp1 Dhx34 Ppil1 Ddx23 Cfap157 Trim23 Atp2b2 Trim28 Agpat3 Sdc4 Mttp Dgke Habp4 Serf1 Id3 Scn4b Vsig10 C2cd2 Ndufa9 Ankrd53 Cbln3 Gdf15
Mdm2 Tmem106c Pcsk5 Socs6 Sidt2 Dnajc8 Clk3 Ivd Lama1 Dhrsx Mre11 Mrps23 Asf1b Psmb5 Zfp248 Pou2f1 Bdnf Per2 Traf2 Rbpj Cd14 Sike1 Hace1 Tmem131l Srfbp1
Mbd3 Fam50a Brd7 Tmem67 Det1 Ankrd42 Snx7 Vasp Zfp593 Aldh3a2 Psmd8 Nfkb2 Zfp449 Dus2 Nme3 Ncapd3 Sbds Ppargc1a Snx21 Snx27 Ptpn21 Vwa8 Cep20 Carnmt1 Zscan29
Slx4ip Sptlc1 Lysmd1 Jdp2 Wdr38 Rab3d Irs3 Ints4 Cep95 Hm13 Snx30 Rnf2 Nhlrc1 Nosip Mrps18b Tecr Usp4 Rexo4 Dnajb13 Mtdh Sipa1l1 Serhl2 Pmf1 Ubald2 Cfl1
Napepld Rtn3 Fen1 Fcgr3a Cfap69 Sack1b Ppm1h Ube3a Amy1 Dlc1 Ccdc42 Creb3l1 Prrc2a Uri1 Rtl9 Gpr180 Capn1 Plpp6 Shmt2 Hnrnpa1 Mdm4 Rras2 Nras Arhgef12 Cenatac
Coa3 Dglucy Tmem106a Zfp68 Naa35 Camsap3 Sh3bgrl4 Kcnc3 Prune1 Eif4a1 Slit2 Gnl2 Add1 Ralgds Vgll4 Nus1 Actb Ptprj Guk1 Mrps11 Mrps31 Stat5b Hs2st1 Msantd2 Stmp1
Oxsr1 Psma1 Rbm27 Ppa1 Txn2 Atp13a3 Qng1 Tfdp1 Mblac1 Atg9a Sdhaf2 Nudt14 Gstp1 Atp6v1a Slc22a1 Ndufv2 Rpl41 Pcolce2 RT1-DOa Zc3h4 Serpinb6a Vdr Mapk6 Fnip2 Cdc37l1
Slc25a44 Ndfip1 Bahd1 Nucb2 Dhrs11 Tsfm Kifc2 Capn15 Ankrd35 Gkn3 Obi1 Sdhaf4 Ccdc15 Celsr2 Hltf Fbxl20 Slc1a4 Ttl Dop1a Dstyk Gnpat Pcdh10 Yif1a Fzd1 Synj1
Cdc25a Padi6 Hibadh Rnf215 Plpp1 Irf1 Praf2 Ufsp2 Lpin2 Tcea1 Anxa2 Casp12 Nectin1 Dclre1c Cct5 Atp5f1b Synm Ugt2b35 Rabl6 Il10ra Tbc1d5 Serac1 C2cd2l Ap1ar Dguok
Dlec1 Slc22a5 Atp13a1 Wipi1 Ugt2b34l1 Hp Rab38 Mterf1 Lpcat2 Rad51ap2 Ppp1r10 Nup98 Etfbkmt Ppp2r5e RT1-S3 Nme1 Akr1c19 Ddi2 Pde3b Lysmd3 Srgap2 Arrdc4 Dmap1 Trappc3 Rflnb
Klhdc4 Qtrt2 Nit1 Myof Slc40a1 Abca5 Tap1 Sox13 Parp9 Rhpn2 Cstb Pofut4 Serpinb8 Trim17 Fig4 Cd47 Cpsf4 Tmem100 Pard3b Maz Ephx1 Cnep1r1 Sema4g Ttc16 Gramd2b
Sdha Slc7a9 Slc22a23 Naxe Sbf2 Tbc1d8 Lhpp Timp3 Bax Svip Pstk Nopchap1 Afm Zc3h10 Prdx6 Pigp Onecut1 Dbil5 Tbc1d32 Cenpu Eif1b Cep162 Sos2 Ifnar1 Hipk2
Zfp398 Fhl3 Polm Lrba Foxn4 Dmtn Crkl Uggt1 Sppl2a Slc25a10 Sacs Nobox Micu3 Tnpo2 Erc1 H2ac20 Dop1b Dpys Tesk2 Pxylp1 Fsip1 Itga1 Abce1 Erbb3 Neu1
Uqcc4 Usp10 Pbx2 Ulk3 Spry4 Susd6 Lrrc59 Timm10 Eef1b2 Ushbp1 Atoh1 Gnptg Tmem230 Thoc3 Ddost Tead1 Fuca1 Armc10 Ndufaf6 Tpd52l1 Mob4 Plk3 Usp36 Trim65 Abhd13
Ncoa4 Chd4 Cdc73 Zc3h12d Zfp386 Amz2 Fbxo36 Avpr1b Tmem41b Eif4b Pex19 Vcf1 Apex1 Rnf19b Dock7 Pi4k2b Ecpas Spata2 Htr5a Znf846 Ncdn Hps5 Epas1 Slc30a5 Hsd17b4
Traip Cdk5rap2 Dap Rnf8 Ppt1 Cdk17 Pafah1b2 Adat2 Tmem176a Rpl4 Xpo1 Mtmr3 Npr3 Acy3 Gmpr2 Rbm42 Ttc36 Gpx4 Drc2 Bfsp2 Rnd1 Ces2e Cep295 Tdp2 Slc1a5
Cramp1 Eid2 St6gal1 Slc37a2 Rnf25 Fcgrt Msra Gak Tvp23b Rab7a Avl9 C1h10orf143 Tcof1 Ccnh Ddr1 Adk Pnpla4 Atpsckmt Ldlr Tut7 Adrb2 Tuba1c Spg7 Sesn3 Exosc5
Map2k2 Gpd1 Zswim4 Nfe2 Tm6sf1 Eprs1 Slc25a36 Focad Tpgs2 Fut2 Col23a1 Btbd2 Fbxl15 Plekhf2 Noc4l Lman1 Sgtb Fbf1 Tmed8 Gatad2b Osbpl7 Abcb10 Depdc7 Srsf11 Ercc1
Cntnap1 Tnfsf10 Ptgr3 Pold4 Mrgprx1 Plekhj1 Tax1bp3 Pfkl Foxk2 Pcna Rbck1 Pdha1 Aspa Myzap Fam229b Arpc5l Erlin1 Plpp2 Mlx Bag1 Rundc1 Insl6 Polr3c Zdhhc4 Rbm3
Irs1 Tex30 Bsdc1 Ano1 Elob Peg12 Smarcd1 Cbl Tdg Hes1 Mrps35 Tln1 Sec11c Vps35 Ddx52 Cep89 Dcaf10 Hbq1b Ptbp3 Tmem167b Rnf10 Tmem185a Xylt2 Ntf3 Rab10
Sptlc2 Fcer1g Serpina6 Mrpl23 Txnrd3 Stat5a Mief1 Atp6v0a4 Wasf1 Ndufb9 Sp1 Srpra Srebf1 Nt5c3a Bzw1 Insig1 A1cf Ppm1g Rps15 Gcm1 Lrp6 Klf15 Sdc1 Mios Pola1
Wbp4 Rtp3 Rfx1 Wrnip1 Rtn4 Olfm2 Vbp1 Stmn1 Sarnp Stard4 Vil1 Commd4 Hspe1 Hs3st3b1 Cxxc1 Tigd3 Gpr160 Ccdc6 Zfp575 Afmid Slco1b2 Tex2 Zfyve26 Adcy6 Haus3
F9 Map3k4
